# P68451

Organism: Homo sapiens
Source: Harmonizome dataset Virus MINT Protein-Viral Protein Interactions
Set type: viral protein
Association: protein-viral protein associations from curated protein interaction studies
Measurement: association by literature curation

viral protein derived from Vaccinia virus (strain L-IVP) (Virus MINT)

Genes (7):
- BAX (BCL2 associated X, apoptosis regulator)
- BCL2L11 (BCL2 like 11)
- BID (BH3 interacting domain death agonist)
- BAK1 (BCL2 antagonist/killer 1)
- BAD (BCL2 associated agonist of cell death)
- PMAIP1 (phorbol-12-myristate-13-acetate-induced protein 1)
- BBC3 (BCL2 binding component 3)
